Organism: Rattus norvegicus
Source: Gene Ontology annotations
Aspect: biological process
Evidence codes: IMP mutant phenotype; ISO sequence orthology

Genes annotated directly (3):
- Mecp2 (methyl CpG binding protein 2): involved in, IMP PMID:27313794
- Kcnq3 (potassium voltage-gated channel subfamily Q member 3): acts upstream of or within, ISO
- Kcnq2 (potassium voltage-gated channel subfamily Q member 2): acts upstream of or within, ISO

GO term: regulation of action potential firing threshold
Any process that regulates the potential at which an axon potential is triggered.
Identifier: GO:0099611
Parent terms: is a regulation of action potential
